Organism: Gallus gallus
Source: Gene Ontology annotations
Aspect: biological process
Evidence codes: IEA electronic annotation

Genes annotated directly (2):
- CBLN1 (cerebellin 1 precursor): involved in, IEA
- CBLN2 (cerebellin 2 precursor): involved in, IEA

GO term: trans-synaptic signaling by trans-synaptic complex, modulating synaptic transmission
Cell-cell signaling between presynapse and postsynapse, mediated by transynaptic protein complexes, that modulates the synaptic transmission properties of the synapse.
Identifier: GO:0099557
Parent terms: is a trans-synaptic signaling by trans-synaptic complex; is a trans-synaptic signaling, modulating synaptic transmission
